# response to denervation involved in regulation of muscle adaptation

Organism: Mus musculus
Source: Gene Ontology annotations
Aspect: biological process
Evidence codes: IDA direct assay; IEA electronic annotation; IMP mutant phenotype; ISO sequence orthology

Any process that results in a change in state or activity of a cell or an organism (in terms of movement, secretion, enzyme production, gene expression, etc.) as a result of a denervation stimulus. This process occurs as part of the regulation of muscle adaptation.

Genes annotated directly (9):
- Actn3 (actinin alpha 3): involved in, IMP PMID:24234654
- Trim63 (tripartite motif-containing 63): involved in, IDA PMID:21465538
- Dmd (dystrophin, muscular dystrophy): involved in, IEA
- Scn5a (sodium channel, voltage-gated, type V, alpha): involved in, ISO
- Myog (myogenin): involved in, IDA PMID:21465538
- Fbxo32 (F-box protein 32): involved in, IDA PMID:21465538
- Hdac4 (histone deacetylase 4): involved in, IMP PMID:19109424
- Casq1 (calsequestrin 1): involved in, IEA
- Dag1 (dystroglycan 1): involved in, IEA

Identifier: GO:0014894
Parent terms: is a response to muscle inactivity; part of regulation of muscle adaptation
